# increased susceptibility to colitis induced morbidity/mortality

Organism: Mus musculus (genes given as human orthologs)
Source: Harmonizome dataset MGI Mouse Phenotype Associations 2023
Set type: phenotype
Association: gene-phenotype associations from phenotyping studies of knockout mice
Measurement: association by various assays depending on phenotype

increased likelihood that an organism will display the expected moribund state caused by colitis upon treatment of an organism with intestinal inflammation agents such as dextran sodium sulfate (DSS) (Medical Subject Headings)

Genes (17):
- FAM3D (FAM3 metabolism regulating signaling molecule D)
- PLS1 (plastin 1)
- ZRANB1 (zinc finger RANBP2-type containing 1)
- GPA33 (glycoprotein A33)
- CAMK2G (calcium/calmodulin dependent protein kinase II gamma)
- ADAMDEC1 (ADAM like decysin 1)
- RNF186 (ring finger protein 186)
- TMEM258 (transmembrane protein 258)
- SCGN (secretagogin, EF-hand calcium binding protein)
- IL19 (interleukin 19)
- MIR139 (microRNA 139)
- FEM1A (fem-1 homolog A)
- ST6GALNAC1 (ST6 N-acetylgalactosaminide alpha-2,6-sialyltransferase 1)
- LYPD8 (LY6/PLAUR domain containing 8)
- MUC13 (mucin 13, cell surface associated)
- MYO1D (myosin ID)
- TLR5 (toll like receptor 5)
